# WAY-227616

Organism: Homo sapiens
Source: Probes & Drugs

Targets (5):
- AMPC: biochemical pActivity 5.6
- NPC1 (NPC intracellular cholesterol transporter 1): biochemical pActivity 5.35
- POLB (DNA polymerase beta): biochemical pActivity 4.4
- RAB9A (RAB9A, member RAS oncogene family): biochemical pActivity 5.35
- RORC (RAR related orphan receptor C): biochemical pActivity 5.45
